thermosensory neuron(WBbt:0005838)
Caenorhabditis elegans, WormEnrichr library Anatomic Associations WormBase 2018

Set type: genes associated with an anatomical structure

Genes (55):
- aho-3 (Alpha/beta hydrolase domain-containing protein aho-3)
- bra-1 (MYND-type domain-containing protein)
- cank-26 (Cilia- and flagella-associated protein 157)
- ceh-14 (LIM/homeobox protein ceh-14)
- cng-3 (Cyclic nucleotide-binding domain-containing protein)
- crh-1 (CREB homolog crh-1)
- dac-1 (Dachshund homolog dac-1)
- daf-25 (Dauer abnormal formation protein 25)
- dbl-1 (Protein dbl-1)
- dgk-3 (putative diacylglycerol kinase 3)
- dkf-2 (Serine/threonine-protein kinase dkf-2)
- dpy-14 (Nematode cuticle collagen N-terminal domain-containing protein)
- dyf-11 (TRAF3-interacting protein 1)
- eat-4 (Major facilitator superfamily (MFS) profile domain-containing protein;putative vesicular glutamate transporter eat-4)
- egl-2 (Potassium voltage-gated channel protein eag)
- flp-6 (QQDSEVEREMM)
- gcy-18 (Receptor-type guanylate cyclase gcy-18)
- gcy-23 (Receptor-type guanylate cyclase gcy-23)
- gcy-29 (Receptor-type guanylate cyclase gcy-29)
- gcy-8 (Receptor-type guanylate cyclase gcy-8)
- gpc-1 (Guanine nucleotide-binding protein subunit gamma)
- inx-19 (Innexin-19)
- kin-29 (Serine/threonine-protein kinase kin-29)
- lin-4 (ncRNA)
- mapk-15 (Mitogen-activated protein kinase 15)
- mir-791 (miscRNA)
- msi-1 (RNA-binding protein Musashi homolog 1)
- ncs-1 (Neuronal calcium sensor 1)
- nhr-36 (Nuclear hormone receptor E75)
- nhr-38 (Nuclear receptor domain-containing protein)
- nlp-21 (Neuropeptide-Like Protein)
- nlp-7 (Neuropeptide-like protein 7)
- nphp-1 (Nephrocystin-1-like protein)
- ntc-1 (Nematocin)
- oig-8 (Ig-like domain-containing protein)
- pde-1 (Phosphodiesterase;putative 3',5'-cyclic phosphodiesterase pde-1)
- pde-2 (putative 3',5'-cyclic phosphodiesterase pde-2)
- pde-5 (putative 3',5'-cyclic phosphodiesterase pde-5)
- pkc-1 (Protein kinase C;Protein kinase C-like 1B)
- pkc-2 (Protein kinase C;Protein kinase C-like 2)
- plc-1 (1-phosphatidylinositol 4,5-bisphosphate phosphodiesterase epsilon-1;Phosphoinositide phospholipase C)
- pnc-1 (nicotinamidase)
- shn-1 (Protein shank)
- spin-3 (Major facilitator superfamily (MFS) profile domain-containing protein)
- srab-4 (Serpentine Receptor, class AB (Class A-like))
- srtx-1 (G-protein coupled receptors family 1 profile domain-containing protein)
- tax-2 (Cyclic nucleotide-binding domain-containing protein)
- tax-6 (Serine/threonine-protein phosphatase 2B catalytic subunit)
- tba-9 (Tubulin alpha chain)
- tbb-4 (Tubulin beta-4 chain)
- ttx-1 (Homeobox protein ttx-1)
- ttx-7 (Inositol monophosphatase ttx-7)
- ugt-50 (Putative UDP-glucuronosyltransferase ugt-50;UDP-glucuronosyltransferase;glucuronosyltransferase)
- Y55D5A.1 (Mediator complex subunit 8)
- zig-5 (Zwei Ig domain protein zig-5)
